microRNA set: positive regulation of membrane depolarization during cardiac muscle cell action potential (GO:1900827)
Species: Mus musculus
Database: miEAA, GO Annotations indirect mature

microRNAs (11):
- mmu-miR-15a-5p
- mmu-miR-362-5p
- mmu-miR-335-3p
- mmu-miR-297a-5p
- mmu-miR-9-5p
- mmu-miR-223-3p
- mmu-miR-425-5p
- mmu-miR-24-3p
- mmu-miR-181a-5p
- mmu-miR-758-3p
- mmu-miR-340-5p
